Organism: Gallus gallus
Source: miRDB v6.0
Method: targets predicted by MirTarget, scored from 50 to 100; a score above 80 is most likely real

Predicted targets, score 90 to 100 (1):
PSME3IP1

microRNA: gga-miR-425-3p
